methotrexate transmembrane transporter activity
Macaca mulatta, Gene Ontology annotations

Enables the transfer of methotrexate, 4-amino-10-methylformic acid from one side of a membrane to the other. Methotrexate is a folic acid analogue and a potent competitive inhibitor of dihydrofolate reductase.

Identifier: GO:0015350
Parent terms: is a dicarboxylic acid transmembrane transporter activity; is a xenobiotic transmembrane transporter activity
Aspect: molecular function
Evidence codes: IEA electronic annotation

Genes annotated directly (2):
- SLC19A1 (solute carrier family 19 member 1): enables, IEA
- SLC46A1 (solute carrier family 46 member 1): enables, IEA
